Gene list: vegfc
Species: Homo sapiens
Database: Harmonizome dataset GeneRIF Biological Term Annotations
Description: vascular endothelial growth factor C. The protein encoded by this gene is a member of the platelet-derived growth factor/vascular endothelial growth factor (PDGF/VEGF) family. The encoded protein promotes angiogenesis and endothelial cell growth, and can also affect the permeability of blood vessels. The proprotein is further cleaved into a fully processed form that can bind and activate VEGFR-2 and VEGFR-3 receptors. [provided by RefSeq, Apr 2014] (NCBI Entrez Gene Database, 7424)
Set type: biological term
Association: gene-biological term associations from literature-supported statements describing functions of genes
Measurement: association by literature curation

Genes (79):
- SHH (sonic hedgehog signaling molecule)
- NFKB1 (nuclear factor kappa B subunit 1)
- KRT19 (keratin 19)
- ADAMTS1 (ADAM metallopeptidase with thrombospondin type 1 motif 1)
- CAV1 (caveolin 1)
- POSTN (periostin)
- PIN1 (peptidylprolyl cis/trans isomerase, NIMA-interacting 1)
- ESR1 (estrogen receptor 1)
- NGF (nerve growth factor)
- PTGS2 (prostaglandin-endoperoxide synthase 2)
- PSIP1 (PC4 and SRSF1 interacting protein 1)
- DKK1 (dickkopf Wnt signaling pathway inhibitor 1)
- FURIN (furin, paired basic amino acid cleaving enzyme)
- TBL1XR1 (TBL1X/Y related 1)
- CNTN1 (contactin 1)
- FLT4 (fms related receptor tyrosine kinase 4)
- FLT1 (fms related receptor tyrosine kinase 1)
- PTP4A3 (protein tyrosine phosphatase 4A3)
- EMP1 (epithelial membrane protein 1)
- VEGFC (vascular endothelial growth factor C)
- ADIPOQ (adiponectin, C1Q and collagen domain containing)
- PPARG (peroxisome proliferator activated receptor gamma)
- ANGPT2 (angiopoietin 2)
- RHOA (ras homolog family member A)
- EGFR (epidermal growth factor receptor)
- TIMP2 (TIMP metallopeptidase inhibitor 2)
- HBEGF (heparin binding EGF like growth factor)
- COL18A1 (collagen type XVIII alpha 1 chain)
- LGALS3 (galectin 3)
- CTTN (cortactin)
- EDNRB (endothelin receptor type B)
- LPAR1 (lysophosphatidic acid receptor 1)
- PTK2 (protein tyrosine kinase 2)
- CXCR4 (C-X-C motif chemokine receptor 4)
- MIR27B (microRNA 27b)
- ERBB2 (erb-b2 receptor tyrosine kinase 2)
- PGF (placental growth factor)
- HMGB1 (high mobility group box 1)
- ESM1 (endothelial cell specific molecule 1)
- MTA1 (metastasis associated 1)
- PLA2G10 (phospholipase A2 group X)
- PDGFB (platelet derived growth factor subunit B)
- SIX1 (SIX homeobox 1)
- LPAR3 (lysophosphatidic acid receptor 3)
- IL4 (interleukin 4)
- HIF1A (hypoxia inducible factor 1 subunit alpha)
- KDR (kinase insert domain receptor)
- STAT3 (signal transducer and activator of transcription 3)
- TMSB10 (thymosin beta 10)
- MMP2 (matrix metallopeptidase 2)
- VEGFA (vascular endothelial growth factor A)
- MIA (MIA SH3 domain containing)
- VEGFD (vascular endothelial growth factor D)
- MIR326 (microRNA 326)
- FN1 (fibronectin 1)
- ITGA9 (integrin subunit alpha 9)
- MSN (moesin)
- BIRC5 (baculoviral IAP repeat containing 5)
- NKX3-1 (NK3 homeobox 1)
- CCR7 (C-C motif chemokine receptor 7)
- TGFB1 (transforming growth factor beta 1)
- MMP9 (matrix metallopeptidase 9)
- MMP1 (matrix metallopeptidase 1)
- PTGER1 (prostaglandin E receptor 1)
- NRP2 (neuropilin 2)
- ROCK2 (Rho associated coiled-coil containing protein kinase 2)
- IGF1R (insulin like growth factor 1 receptor)
- PLA2G2A (phospholipase A2 group IIA)
- EDN1 (endothelin 1)
- PDPN (podoplanin)
- REG4 (regenerating family member 4)
- GLI1 (GLI family zinc finger 1)
- SYK (spleen associated tyrosine kinase)
- ITGB1 (integrin subunit beta 1)
- LCP1 (lymphocyte cytosolic protein 1)
- CCN1 (cellular communication network factor 1)
- FGF2 (fibroblast growth factor 2)
- RECK (reversion inducing cysteine rich protein with kazal motifs)
- RELA (RELA proto-oncogene, NF-kB subunit)
